Organism: Drosophila melanogaster
Source: Gene Ontology annotations
Aspect: biological process
Evidence codes: IBA biological aspect of ancestor; IDA direct assay; IEA electronic annotation; IEP expression pattern; IMP mutant phenotype; ISS sequence or structural similarity

Genes annotated directly (29):
- Sec13 (Secretory 13): involved in, IMP PMID:20144761
- Parp1 (Poly-(ADP-ribose) polymerase 1): involved in, IDA PMID:18614012
- Trl (Trithorax-like): involved in, IDA PMID:18614012
- TotX (Turandot X): involved in, IEP PMID:11409894; IEA
- Hsp60A (Heat shock protein 60A): involved in, IEP PMID:18549261
- TotB (Turandot B): involved in, IEP PMID:11409894; IEA
- tipE (temperature-induced paralytic E): involved in, IDA PMID:7553842
- Polr2C (RNA polymerase II subunit C): involved in, IEP PMID:18158896
- TotA (Turandot A): involved in, IEP PMID:11369236; IEP PMID:11409894; IEA
- TrpA1 (Transient receptor potential cation channel A1): involved in, IDA PMID:12815418; IDA PMID:18548007; IDA PMID:23027824
- Su(Tpl) (Suppressor of Triplolethal): involved in, IMP PMID:18562276
- Droj2 (DnaJ-like-2): involved in, IBA
- Nup98-96 (Nucleoporin 98-96kD): involved in, IMP PMID:20144761
- Hsf (Heat shock factor): involved in, IDA PMID:18614012
- TotM (Turandot M): involved in, IEP PMID:11409894; IEA
- DnaJ-H (DnaJ homolog): involved in, IBA
- Trap1 (Trap1): involved in, ISS
- Hsp83 (Heat shock protein 83): involved in, ISS; IBA
- unc-45 (uncoordinated 45): involved in, IDA PMID:20403336
- CG14618 (uncharacterized protein): involved in, IEP PMID:38155219
- Gp93 (Glycoprotein 93): involved in, ISS
- TotF (Turandot F): involved in, IEP PMID:11409894; IEA
- Eaf (ELL-associated factor): involved in, IMP PMID:18562276
- Mekk1 (Mekk1): involved in, IMP PMID:11574474; IDA PMID:21703449
- TotZ (Turandot Z): involved in, IEP PMID:11409894; IEA
- EloA (Elongin A): involved in, IMP PMID:15611125
- Atf-2 (Activating transcription factor-2): involved in, IDA PMID:21703449
- TotE (Turandot E): involved in, IEP PMID:11409894; IEA
- TotC (Turandot C): involved in, IEP PMID:11409894; IEA

Further genes annotated to more specific terms (14):
CG5446, Hpr1, Hsp70Aa, Hsp70Ab, Hsp70Ba, Hsp70Bb, Hsp70Bbb, Hsp70Bc, Nup160, Nup50, tho2, thoc5, thoc6, thoc7

GO term: cellular response to heat
Any process that results in a change in state or activity of a cell (in terms of movement, secretion, enzyme production, gene expression, etc.) as a result of a heat stimulus, a temperature stimulus above the optimal temperature for that organism.
Identifier: GO:0034605
Synonyms: cellular response to heat stress
Parent terms: is a response to heat; is a cellular response to stress
Child terms with annotated genes: mRNA export from nucleus in response to heat stress (6); heat shock-mediated polytene chromosome puffing (9); cellular heat acclimation (1)
